Organism: Homo sapiens
Source: MSigDB 2026.2.Hs, GO biological process

Members (31):
IL12RB1, BRD2, HLA-DRB1, EP300, ZBTB7B, KLHL25, NCKAP1L, SOCS1, NFKBID, IL23R, NLRP3, AP3B1, IL18, CD80, IL23A, OPA1, GPR65, ANXA1, MIR21, CD86, HLA-DRA, IL12B, CCL19, TNFSF4, PRKCZ,
RARA, SOCS5, FOXP3, BRD4, NFKBIZ, MALT1

Gene set: GOBP_POSITIVE_REGULATION_OF_CD4_POSITIVE_ALPHA_BETA_T_CELL_DIFFERENTIATION
positive regulation of CD4-positive, alpha-beta T cell differentiation
Exact source: GO:0043372
